Phenotype: Patent ductus arteriosus after premature birth
Species: Homo sapiens
Database: Human Phenotype Ontology gene annotations
Description: Abnormal persistent patency of the ductus arteriosus when birth was at less than 37 weeks completed gestation.
Identifier: HP:0011649
Parent terms: is a Patent ductus arteriosus

Genes with this phenotype in their diseases (1):
- NCAPG2 (non-SMC condensin II complex subunit G2): Khan-Khan-Katsanis syndrome (OMIM:618460, 1/2)
